KCNJ11 (Homo sapiens): relations recorded in curated interaction databases

KCNJ11 interacts with ABCC8 (IntAct/DIP/BioGRID/HPRD) [PMID 7502040, 12941953, 19805355, 29286281]; ABCC9 (IntAct/HPRD) [PMID 10093054, 23587463]; ANK2 (IntAct/DIP) [PMID 19805355]; AP2M1 (HPRD) [PMID 16902404]; BAG2 (IntAct) [PMID 25036637]; C3orf52 (BioGRID) [PMID 33961781]; CDH5 (IntAct/BioGRID) [PMID 28514442]; DDX39A (BioGRID) [PMID 32393512]; EXOSC8 (IntAct/BioGRID) [PMID 32296183]; GDPD5 (IntAct/BioGRID) [PMID 28514442, 33961781]; IL17RC (IntAct/BioGRID) [PMID 28514442]; KCNJ10 (BioGRID) [PMID 33961781]; KCNJ2 (HPRD) [PMID 10559219]; KCNJ8 (BioGRID/HPRD) [PMID 11136227]; LDHA (BioGRID/HPRD) [PMID 12145195]; MINDY2 (IntAct/BioGRID) [PMID 26186194, 28514442, 33961781]; MLF1 (IntAct) [PMID 25036637]; PCDHAC2 (IntAct/BioGRID) [PMID 28514442, 33961781]; PCDHB16 (IntAct/BioGRID) [PMID 28514442]; SIDT2 (BioGRID) [PMID 33961781]; SLC17A2 (IntAct/BioGRID) [PMID 28514442, 33961781]; TOP3B (BioGRID) [PMID 35748872]; TRPM8 (IntAct/BioGRID) [PMID 28514442, 33961781]; TTYH1 (BioGRID) [PMID 33961781]; YWHAB (BioGRID) [PMID 23772394].
KCNJ11 is in a complex with ABCC8 (IntAct) [PMID 9182806, 9382894, 9488482, 10194514, 14681455, 17021801 and 3 more]; ABCC9 (IntAct/CORUM) [PMID 9382894, 9831708, 14681455, 18079561, 19079561, 20086079 and 1 more].